ALG6 (Homo sapiens): relations recorded in MSigDB transcription factor motif sets

ALG6 has its expression controlled by MYOD1; MYOG; NRF1; REL; RELA; SP1; TCF3.